Disease: hereditary spastic paraplegia
Species: Mus musculus
Database: Rat Genome Database disease ontology annotations
Description: A paraplegia that is characterized by progressive stiffness and contraction (spasticity) in the lower limbs.
Identifier: DOID:2476
Synonyms: Charcot Marie Tooth Disease with Pyramidal Features, Autosomal Dominant; CMT with Pyramidal Features; familial spastic paraplegia; French settlement disease; Hereditary Motor and Sensory Neuropathy 5; hereditary motor and sensory neuropathy type V
Parent terms: is a motor peripheral neuropathy; is a paraplegia
Child terms with annotated genes: spastic ataxia 1 (1); Troyer syndrome (1); spastic ataxia 2 (1); spastic ataxia 3 (2); MAST syndrome (1); MASA syndrome (3); early-onset dystonia and/or spastic paraplegia (9); hereditary spastic paraplegia 70 (1); hereditary spastic paraplegia 79A (1); hereditary spastic paraplegia 87 (1); hereditary spastic paraplegia 88 (1); hereditary spastic paraplegia 89 (1); hereditary spastic paraplegia 90A (1); hereditary spastic paraplegia 90B (1); spastic tetraplegia, thin corpus callosum, and progressive microcephaly (1); hereditary spastic paraplegia 72B (1); hereditary spastic paraplegia 91 (1); hereditary spastic paraplegia 92 (1); hereditary spastic paraplegia 93 (1); neurodevelopmental disorder with behavioral abnormalities and childhood-onset spastic paraplegia (1); 3-methylglutaconic aciduria type 3 (2); hereditary spastic paraplegia 10 (1); hereditary spastic paraplegia 11 (157); hereditary spastic paraplegia 12 (1); hereditary spastic paraplegia 13 (1); hereditary spastic paraplegia 15 (1); hereditary spastic paraplegia 17 (1); hereditary spastic paraplegia 18 (1); hereditary spastic paraplegia 2 (2); hereditary spastic paraplegia 23 (1); hereditary spastic paraplegia 26 (1); hereditary spastic paraplegia 28 (1); hereditary spastic paraplegia 30 (1); hereditary spastic paraplegia 31 (1); hereditary spastic paraplegia 33 (38); hereditary spastic paraplegia 35 (2); hereditary spastic paraplegia 39 (1); hereditary spastic paraplegia 3A (1); hereditary spastic paraplegia 4 (6); hereditary spastic paraplegia 42 (1); hereditary spastic paraplegia 43 (1); hereditary spastic paraplegia 44 (1); hereditary spastic paraplegia 45 (1); hereditary spastic paraplegia 46 (1); hereditary spastic paraplegia 47 (2); hereditary spastic paraplegia 48 (1); hereditary sensory and autonomic neuropathy type 9 (1); hereditary spastic paraplegia 50 (2); hereditary spastic paraplegia 51 (1); hereditary spastic paraplegia 52 (1); hereditary spastic paraplegia 53 (1); hereditary spastic paraplegia 54 (1); hereditary spastic paraplegia 55 (1); hereditary spastic paraplegia 56 (1); hereditary spastic paraplegia 57 (1); hereditary spastic paraplegia 5A (5); hereditary spastic paraplegia 6 (1); hereditary spastic paraplegia 61 (1); hereditary spastic paraplegia 62 (1); hereditary spastic paraplegia 63 (1)
Evidence codes: IAGP association of genotype and phenotype; ISO sequence orthology

Genes annotated directly (69):
- Rtn2 (reticulon 2 (Z-band associated protein)): ISO from ClinVar PMID:25741868
- Usp8 (ubiquitin specific peptidase 8): ISO from ClinVar PMID:17576681
- Erlin1 (ER lipid raft associated 1): ISO from ClinVar PMID:25741868
- Ap4m1 (adaptor-related protein complex AP-4, mu 1): ISO from ClinVar PMID:16199547
- Spast (spastin): ISO from ClinVar PMID:10610178; ISO from ClinVar PMID:10699187
- Polg (polymerase (DNA directed), gamma): ISO from ClinVar PMID:11431686; ISO from ClinVar PMID:36065636
- Ddhd1 (DDHD domain containing 1): ISO from ClinVar PMID:23176821
- Sacs (sacsin): ISO from ClinVar PMID:10610707; ISO from ClinVar PMID:15156359
- Tecpr2 (tectonin beta-propeller repeat containing 2): ISO from ClinVar PMID:17576681; ISO from CTD PMID:23176824; ISO from ClinVar PMID:25741868
- Nt5c2 (5'-nucleotidase, cytosolic II): ISO from ClinVar PMID:25741868
- Twnk (twinkle mtDNA helicase): ISO from ClinVar PMID:25741868
- Kif5a (kinesin family member 5A): ISO from ClinVar PMID:15452312
- Spart (spartin): ISO from ClinVar PMID:25741868
- Gba2 (glucosidase beta 2): ISO from ClinVar PMID:24252062
- Aldh18a1 (aldehyde dehydrogenase 18 family, member A1): ISO from ClinVar PMID:25077174; ISO PMID:26026163
- Ap4e1 (adaptor-related protein complex AP-4, epsilon 1): ISO from ClinVar PMID:18414213; ISO from ClinVar PMID:25741868
- Bscl2 (BSCL2 lipid droplet biogenesis associated, seipin): ISO from ClinVar PMID:11479539; ISO PMID:13680364
- Ap5b1 (adaptor-related protein complex 5, beta 1 subunit): ISO from ClinVar PMID:28832565
- 1600014C10Rik (RIKEN cDNA 1600014C10 gene): ISO from ClinVar PMID:21981780
- Arsi (arylsulfatase i): ISO from ClinVar PMID:28492532
- Gjc2 (gap junction protein, gamma 2): ISO from ClinVar PMID:25741868
- Mag (myelin-associated glycoprotein): ISO from ClinVar PMID:25741868
- Zfyve26 (zinc finger, FYVE domain containing 26): ISO from ClinVar PMID:16199547
- Cyp7b1 (cytochrome P450, family 7, subfamily b, polypeptide 1): ISO from ClinVar PMID:12874406; ISO from ClinVar PMID:15007371; ISO from CTD PMID:18252231
- Kif1a (kinesin family member 1A): ISO from ClinVar PMID:17576681; ISO from ClinVar PMID:21376300; ISO PMID:28362824
- Kif1c (kinesin family member 1C): ISO from ClinVar PMID:17576681
- Cyp2u1 (cytochrome P450, family 2, subfamily u, polypeptide 1): ISO from ClinVar PMID:25741868
- Rnaseh2b (ribonuclease H2, subunit B): ISO from ClinVar PMID:16845400
- Borcs7 (BLOC-1 related complex subunit 7): IAGP from MouseDO
- mt-Tk (tRNA lysine, mitochondrial): ISO from ClinVar PMID:12784281
- Bicd2 (BICD cargo adaptor 2): ISO from ClinVar PMID:28492532
- Sorl1 (sortilin-related receptor, LDLR class A repeats-containing): ISO from ClinVar PMID:25741868
- Spg11 (SPG11, spatacsin vesicle trafficking associated): ISO from ClinVar PMID:16199547
- Sptan1 (spectrin alpha, non-erythrocytic 1): ISO from ClinVar PMID:25741868
- Adgrb2 (adhesion G protein-coupled receptor B2): ISO from ClinVar PMID:25741868
- Hspd1 (heat shock protein 1 (chaperonin)): ISO PMID:11898127; ISO from ClinVar PMID:17072495; ISO from ClinVar PMID:18414213 | susceptibility, ISO PMID:11898127
- Cct5 (chaperonin containing TCP1 subunit 5): ISO from ClinVar PMID:28492532
- Spg21 (SPG21, maspardin): ISO from ClinVar PMID:14564668 | susceptibility, ISO PMID:14564668
- Pnpla6 (patatin-like phospholipase domain containing 6): ISO from CTD PMID:20382209; ISO from ClinVar PMID:25741868
- Mtrfr (mitochondrial translation release factor in rescue): ISO from ClinVar PMID:25741868
- Ap4b1 (adaptor-related protein complex AP-4, beta 1): ISO from ClinVar PMID:25741868
- Ap4s1 (adaptor-related protein complex AP-4, sigma 1): ISO from ClinVar PMID:25741868
- Gad1 (glutamate decarboxylase 1): ISO from ClinVar PMID:25741868
- L2hgdh (L-2-hydroxyglutarate dehydrogenase): ISO PMID:24573090
- Ampd2 (adenosine monophosphate deaminase 2): ISO from ClinVar PMID:25741868
- Cpt1c (carnitine palmitoyltransferase 1c): ISO from ClinVar PMID:25741868
- Reep1 (receptor accessory protein 1): ISO from ClinVar PMID:16199547; ISO from ClinVar PMID:16826527
- Ddhd2 (DDHD domain containing 2): ISO from ClinVar PMID:17576681
- L1cam (L1 cell adhesion molecule): ISO from ClinVar PMID:10797421; ISO from ClinVar PMID:18414213
- Atl1 (atlastin GTPase 1): ISO from ClinVar PMID:21336785
- Zfr (zinc finger RNA binding protein): ISO from ClinVar PMID:17576681
- Dstyk (dual serine/threonine and tyrosine protein kinase): ISO from ClinVar PMID:25741868
- Abhd16a (abhydrolase domain containing 16A): ISO from ClinVar PMID:25741868
- Setx (senataxin): ISO from ClinVar PMID:17096168
- Wdr48 (WD repeat domain 48): ISO from ClinVar PMID:25741868
- Pgap1 (post-GPI attachment to proteins 1): ISO from ClinVar PMID:24784135
- Vps37a (vacuolar protein sorting 37A): ISO from ClinVar PMID:25741868
- Erlin2 (ER lipid raft associated 2): ISO from ClinVar PMID:18414213
- Nipa1 (non imprinted in Prader-Willi/Angelman syndrome 1 homolog (human)): ISO from ClinVar PMID:25741868
- Ap5z1 (adaptor-related protein complex 5, zeta 1 subunit): ISO from ClinVar PMID:20613862; ISO PMID:20613862
- Fa2h (fatty acid 2-hydroxylase): ISO from ClinVar PMID:18414213; ISO from ClinVar PMID:23812641
- Als2 (alsin Rho guanine nucleotide exchange factor): ISO from ClinVar PMID:14676054; ISO from ClinVar PMID:17576681
- Pqbp1 (polyglutamine binding protein 1): ISO from CTD PMID:14634649
- Slc16a2 (solute carrier family 16 (monocarboxylic acid transporters), member 2): ISO from ClinVar PMID:25741868
- Washc5 (WASH complex subunit 5): ISO from ClinVar PMID:17160902; ISO from ClinVar PMID:25741868
- Col5a3 (collagen, type V, alpha 3): ISO from ClinVar PMID:25741868
- Slc33a1 (solute carrier family 33 (acetyl-CoA transporter), member 1): ISO from ClinVar PMID:24583203
- Milr1 (mast cell immunoglobulin like receptor 1): ISO from ClinVar PMID:24033266
- Mcoln1 (mucolipin 1): ISO from ClinVar PMID:25741868

Genes annotated directly: ISO from ClinVar (10):
Myt1, Slc1a5, Dync1h1, Adar, Dnajc16, Tubb4a, Plekhg5, Jak3, Nrg1, Kidins220

Further genes annotated to more specific terms (222):
Abca4, Actn2, Adcy5, Ago2, Amfr, Ank2, Ankrd11, Arhgef9, Arid1b, Arid2, Arl6ip1, Arsb, Atm, Atn1, Atp13a2, Atp1a3, Atp5mc3, Atp7a, Atpaf2, B4galnt1, Bdp1, Braf, Brca1, Cacna1a, Cacna1d,
Cacna1s, Camta1, Capn1, Cask, Ccdc82, Ccdc88c, Cep41, Chchd10, Chd3, Chd7, Cic, Clcn1, Clcn4, Cnksr2, Col11a1, Col2a1, Col3a1, Col4a1, Col5a1, Col6a2, Col6a3, Col9a3, Cox20, Cp, Crebbp,
Csf1r, Csmd1, Ctnnb1, Cul4b, D17H6S53E, Dars2, Dcx, Dgkz, Dhdds, Dhx30, Dmd, Dnm1, Dnm1l, Dok7, Ears2, Echs1, Ehmt1, Elovl4, Entpd1, Ext1, Ezh1, Fars2, Fat4, Fga, Fgfr1,
Fgg, Ficd, Flna, Fus, Gabrb2, Gabrb3, Gamt, Gars1, Gbe1, Gfap, Gls, Gnas, Gnb1, Grin1, Grin2b, H1f4, Hfe, Hnrnpdl, Hpdl, Hspb1, Iba57, Ifih1, Ighmbp2, Ino80, Irf2bpl,
Kansl1, Kcnb1, Kcnc3, Kcnj2, Kcnq2, Kdm5b, Kdm5c, Kif4, Kirrel3, Kmt2b, Kmt2c, Kmt2e, Kpna3, Lamb1, Lmna, Lrba, Lrp5, Magel2, Mars1, Mars2, Mboat7, Mecp2, Med12, Mef2c, Mfsd8,
Mipep, Morc2a, Mrps34, Msto1, mt-Atp6, mt-Co1, mt-Nd4, mt-Th, Mutyh, Mvk, Myh7, Myo7a, Naa15, Ndufaf6, Nfu1, Nhs, Nono, Nptn, Nsd1, Nsd2, Nubpl, Nudt2, Nus1, Opa1, Opa3,
Pafah1b1, Pax5, Pcyt2, Pdha1, Phf6, Pi4ka, Piezo2, Pla2g6, Plp1, Pmpcb, Polr3a, Prkce, Pten, Puf60, Reep2, Rnaseh2a, Rnf170, Rtn4ip1, Rttn, Ryr1, Samhd1, Sars2, Satb2, Scn2a, Selenoi,
Setbp1, Slc1a4, Slc34a3, Slc6a1, Slc6a3, Slc9a1, Smarca4, Snapc4, Snrnp200, Sod1, Spg7, Spop, Sptssa, Stt3a, Stub1, Taf1, Tars2, Tbc1d24, Tbcb, Tbcd, Tbck, Tbk1, Tbr1, Tceal1, Tcf4,
Tfg, Tgfb1, Thap1, Thoc6, Tmco1, Tmem63c, Tomm70a, Trmu, Trpm3, Trpv4, Ttn, Tuba1a, Tubb3, Ubap1, Ube3a, Uchl1, Usp9x, Vamp1, Vps13a, Vps13d, Yars1, Zfyve27
